Organism: Sus scrofa
Source: Gene Ontology annotations
Aspect: biological process
Evidence codes: IEA electronic annotation

Genes annotated directly (1):
- ID2 (inhibitor of DNA binding 2): involved in, IEA

GO term: membranous septum morphogenesis
The process in which the membranous septum is generated and organized. The membranous septum is the upper part of ventricular septum.
Identifier: GO:0003149
Parent terms: is a anatomical structure morphogenesis; part of ventricular septum morphogenesis
